Organism: Homo sapiens
Source: KEA3, mentha library
Content: binding partners from mentha

Interacting proteins (62):
NOP2, RBMX, CHTOP, HNRNPR, RBM34, PRP4K, GNL3, EBNA1BP2, NOP56, SNRNP70, SRRM2, DHX15, DHX9, SRSF1, KRR1, U2AF1, SREK1, PRKRA, SRPK1, HSP90AB1, PCBP1, SNRPA, SNRPB, RSL1D1, CCDC137,
NOC3L, SNU13, NUCLEOLIN, LUC7L, PHF5A, SRSF6, RRP15, RRP1B, BRIX1, FTSJ3, SNRPD1, SON, YBX3, NOP10, HNRNPM, EXOSC5, MAPK12, CCDC86, THRAP3, SRSF3, CDC40, CAND1, SRRM1, GAR1, MYBBP1A,
EXOSC1, SF3B4, SF3B5, STAU1, HSP90AA1, LLPH, SNRPC, DDX21, RBM39, DDX54, SRSF4, PDCD11

Kinase: SRPK3 (SRSF protein kinase 3)
